Organism: Homo sapiens
Source: ChEA3, Enrichr query co-occurrence library
Content: the 300 genes that most often appear with the factor in gene lists submitted for enrichment analysis

Co-occurring genes (297):
EGR1, ZNF844, ZNF700, CHD6, ZNF682, ZNF568, ZNF121, ZNF441, ZNF829, ZNF493, ZNF442, ZNF709, ZNF93, ZNF253, ZNF528, ZNF772, ZNF793, HOOK2, AURKB, ZNF763, HOOK1, ZNF91, ZNF491, ZNF681, PRKCSH,
ZNF563, ZNF544, ZNF44, PKN1, FGFR1, ZNF506, ZNF43, ZNF141, ZNF433, ZIK1, NCOA3, ZFP30, ZNF382, ZNF440, ZNF136, ZNF100, IGF1R, ZNF606, ZNF85, ZNF347, ZNF417, ZNF117, ZNF107, ZNF788P, ZNF570,
ZNF69, LRIG1, SMIM29, LCOR, ZSCAN18, ZNF607, PIGU, ZNF345, ZNF443, PDPK1, ZNF737, ZNF439, ZNF284, ZNF573, ZNF529, ZNF823, ZNF462, FADS1, ZNF627, ZNF610, ZNF486, ZNF626, PTP4A3, GPM6B, ZNF667,
ZNF880, ZNF808, FZD9, NAV2, ZNF711, ZNF84, ZNF83, SERPINB8, TCF7L2, ZNF738, ZNF429, ZNF569, ZNF611, ZNF594, ARHGAP42, ZNF154, FOS, ZNF551, ZNF135, ZNF492, ZNF813, BAZ2B, PCDHB16, TOP2A, ZNF223,
ZNF431, ZNF329, ZNF470, ZNF418, CENPF, SOX4, ZNF14, ZNF781, ZNF233, ZNF222, ZNF101, ITM2C, DST, COL5A1, VAV3, STMN1, ZNF260, ZFP14, ZNF221, ZFP28, ZNF8, GNPDA1, ZNF426, ZNF320, CPAMD8,
POLR1G, ZNF254, THBS1, NFIA, PXDN, CELSR1, YPEL1, ZNF480, ZNF791, COLEC11, RORA, ZNF468, NREP, CASTOR3P, MELTF, ZNF585B, ZNF776, ZNF229, ZNF256, ZNF527, EFNA2, IGSF3, CADPS2, ZNF160, ZNF649,
ZNF790, ZNF875, ZNF404, NFIB, ZBTB20, ZNF669, ZNF234, ZNF461, JUNB, LPAR1, PPP1R9A, ZFP82, ATRX, MYB, MYCN, CDH2, RFX3, ZNF331, RNF141, ZNF678, ZNF300, TNS1, CACNA1A, LGALS12, LGALS3BP,
HELLS, ZNF566, ZNF586, METAP2, ZNF714, ZNF675, ZNF75A, ZNF614, CECR2, DPYSL2, SOAT2, NEURL1, ZEB1, ZNF564, ZNF273, DHRS3, ZNF525, FANCA, HHAT, KIF5C, MED12L, RUNX1T1, BHLHE40, PCDHGA5, MRPS12,
ZFHX3, DZIP1, TSC22D1, GFRA1, ZNF814, MAP1B, ZNF680, ZNF677, ZNF850, IGFBP2, SLC40A1, MYEF2, POLR1B, MYO5C, REPS2, ZNF562, ZNF615, ZNF616, ZNF552, WNK3, ISYNA1, PBX1, MLLT11, VSIG2, PODXL,
ZNF112, SRCAP, ZNF132, ZNF415, TIMP2, IGFBP5, CXCL10, RNF150, SLC9A7, ZNF736, ZNF134, GDF15, PLEKHA5, TMTC1, KMT2A, ZNF585A, ZNF605, CFLAR, OSER1, TMEM170B, ZNF514, ZNF608, ZNF155, ZNF701, ZNF708,
ZNF695, ZNF28, CHEK2, SMARCC1, MEIS1, ENPP2, DDX17, SMARCA2, KANSL1, ZNF559, CXXC5, DNPEP, E2F5, SKIL, SOX5, ARNT2, CHD9, RNASEH2A, ACVR2B, LITAF, PMAIP1, ZNF665, ZNF302, ZNF416, ZNF266,
ZNF816, N4BP2, SBK1, SP100, FRAS1, CCND2, ZNF235, MKI67, BRWD3, HDAC9, TRIM36, ZNF555, ZNF841, PLPPR3, SEMA5A, ATP8B2, HYCC2, FMN2, PTGS2, SINHCAF, PLEKHG2, CSTB

Transcription factor: ZNF625 (zinc finger protein 625)
